GO term: multicellular organismal-level homeostasis
Species: Gallus gallus
Database: Gene Ontology annotations
Description: Any process involved in the maintenance of an internal steady state at the level of the multicellular organism.
Identifier: GO:0048871
Parent terms: is a multicellular organismal process; is a homeostatic process
Child terms with annotated genes: temperature homeostasis (21); tissue homeostasis (66); homeostasis of number of cells (73); anatomical structure homeostasis (66); energy homeostasis (33); multicellular organismal-level chemical homeostasis (21)
Aspect: biological process
Evidence codes: IEA electronic annotation

Genes annotated directly (2):
- POC1A (POC1 centriolar protein A): involved in, IEA
- PPARGC1A (PPARG coactivator 1 alpha): involved in, IEA

Further genes annotated to more specific terms (194):
FAM210B, TJP2, CYBRD1, MIP, SLC25A38, A0A8V0YC42, TATDN3, HNRNPU, CRACD, MTHFD1, GDF15, PPRC1, LPCAT3, BBS12, YAP1, TSKU, TJP1, NFKBIZ, DMTN, SERPINB10B, UBA5, ACACB, ADGRV1, BIRC8, SH2B3,
UBAP2L, A0A8V1A7R6, TJP3, CARD9, CDK5RAP3, ZBTB7B, UBAP2, PBLD, SLC11A2, PRRC1, AQP2, BMP6, CCN3, LRRC19, CEBPA, CDH23, HCRT, IKZF1, SOX9, KIT, TNFRSF13B, ANKH, AQP4, DLL1, NEMP1,
APPL2, GPR82, HBE1, SYNGAP1, ALK, VSIG1, CTSH, CFTR, CD36, RBP4, TPP1, RACGAP1, HEATR3, USH2A, NXNL1, WHRN, PICALM, CLDN5, RPE65, NPHP3, LGALS2, STK39, TULP1, AMPD3, SCT,
SCNN1G, PLA2G10, XKR8, PPARGC1B, ACE, SPATA7, MYB, BSG, PRICKLE1, JAK2, WDR37, SIRT1, VPS54, NR1D2, PM20D1, ALPL, WWTR1, A0A8V0YK80, SIVA1, NAPEPLD, PTK2B, ANXA1, HMOX1, KMT2E, BAP1,
HSPA9, HBZ, FREM2, USH1C, NCKAP1L, TRAF6, A0A3Q2TUG5, TRPV4, A0A8V0YE07, TMPRSS6, TFRC, TSTD1, CNTN2, NOS3, CSPG4, VPS13B, POC1B, SUCNR1, CIDEA, USH1G, NR4A3, MED1, TNFAIP3, MC5R, UFL1,
S100B, FLCN, FTO, FRAS1, WFS1, PROM1, TRPM2, LYAR, BCL6, HBA1, GPR55, SORL1, SCNN1B, HEPH, HSPB1, FGF2, NR1D1, CD34, PKP3, KCNQ1, MBL2, A0A8V0ZJZ3, AMPD1, IQCB1, FOXN1,
CLRN1, PASK, FADD, EIF4G1, PPP2CA, SCNN1A, ZFPM1, TMEM63B, STRAP, OMA1, SQSTM1, CRB2, FAM210A, FREM1, DYRK3, LEPR, SRC, FAS, WNK4, TLR4, USP45, ST6GALNAC1, TNFRSF11A, NXNL2, STAT3,
NOTCH1, AMPD2, A0A8V0XN35, HAS2, CDHR1, SLC15A4, ABCB10, UBAP2L2, MFHAS1, CDIN1, HBE, RPS24, HBB, HBAD, HBBR, AQP1, SLC2A1, SLC25A40, SHH
